GO0032464 positive regulation of protein homooligomerization
Rattus norvegicus, miEAA, miRWalk GO mature

microRNAs (2):
rno-miR-222-3p rno-miR-221-3p
